Organism: Homo sapiens
Source: Harmonizome dataset GO Biological Process Annotations 2025
Set type: biological process
Association: gene-biological process associations from curated gene annotations
Measurement: association by literature curation

Genes (42):
- AKT1S1 (AKT1 substrate 1)
- CDKN1B (cyclin dependent kinase inhibitor 1B)
- CDKN1C (cyclin dependent kinase inhibitor 1C)
- CEACAM1 (CEA cell adhesion molecule 1)
- CEP43 (centrosomal protein 43)
- CEP85 (centrosomal protein 85)
- CHORDC1 (cysteine and histidine rich domain containing 1)
- DBNDD2 (dysbindin domain containing 2)
- DEPTOR (DEP domain containing MTOR interacting protein)
- DNAJA3 (DnaJ heat shock protein family (Hsp40) member A3)
- DUSP19 (dual specificity phosphatase 19)
- EPHA1 (EPH receptor A1)
- GNAQ (G protein subunit alpha q)
- GSKIP (GSK3B interacting protein)
- GSTP1 (glutathione S-transferase pi 1)
- HNRNPU (heterogeneous nuclear ribonucleoprotein U)
- HSPB1 (heat shock protein family B (small) member 1)
- INPP5K (inositol polyphosphate-5-phosphatase K)
- IRS2 (insulin receptor substrate 2)
- ITGB1BP1 (integrin subunit beta 1 binding protein 1)
- NPRL2 (NPR2 like, GATOR1 complex subunit)
- PKN2 (protein kinase N2)
- PPIA (peptidylprolyl isomerase A)
- PPM1E (protein phosphatase, Mg2+/Mn2+ dependent 1E)
- PRDX3 (peroxiredoxin 3)
- PRKAG2 (protein kinase AMP-activated non-catalytic subunit gamma 2)
- PRKRIP1 (PRKR interacting protein 1)
- PTPRC (protein tyrosine phosphatase receptor type C)
- RB1 (RB transcriptional corepressor 1)
- REXO2 (RNA exonuclease 2)
- RTRAF (RNA transcription, translation and transport factor)
- SNCA (synuclein alpha)
- TAF7 (TATA-box binding protein associated factor 7)
- TARBP2 (TARBP2 subunit of RISC loading complex)
- THY1 (Thy-1 cell surface antigen)
- TRIB1 (tribbles pseudokinase 1)
- TRIB2 (tribbles pseudokinase 2)
- TRIB3 (tribbles pseudokinase 3)
- TRIM27 (tripartite motif containing 27)
- TSC2 (TSC complex subunit 2)
- WARS1 (tryptophanyl-tRNA synthetase 1)
- YWHAG (tyrosine 3-monooxygenase/tryptophan 5-monooxygenase activation protein gamma)

Gene set: negative regulation of kinase activity
Any process that stops, prevents, or reduces the frequency, rate or extent of kinase activity, the catalysis of the transfer of a phosphate group, usually from ATP, to a substrate molecule. (Gene Ontology, GO_0033673)
Link: http://amigo.geneontology.org/amigo/term/GO:0033673
